STK4 (serine/threonine kinase 4)
Homo sapiens, KEA3, STRING.bind library

Content: physical partners from STRING

Interacting proteins (24):
KIF3B RASSF4 ERC1 MAP1S SAV1 CRIP1 RASSF5 RASSF3 RASSF2 STK3 YAP1 MOB2 MAP1B RASSF1 AKAP12 RASSF6 CDK3 DYRK2 MOB1A LATS1 LATS2 AKT1 KIF3C MOB1B
